# GO0048641 regulation of skeletal muscle tissue development

Organism: Rattus norvegicus
Source: miEAA, miRWalk GO mature

microRNAs (7):
- rno-miR-30b-5p
- rno-miR-290
- rno-miR-382-5p
- rno-miR-30a-5p
- rno-miR-30e-5p
- rno-miR-30c-5p
- rno-miR-130a-3p
